GO term: guanine deaminase activity
Species: Candida tropicalis MYA-3404
Database: Gene Ontology annotations
Description: Catalysis of the reaction: guanine + H2O + H+ = xanthine + NH4+.
Identifier: GO:0008892
Parent terms: is a hydrolase activity, acting on carbon-nitrogen (but not peptide) bonds, in cyclic amidines; is a deaminase activity
Aspect: molecular function
Evidence codes: IEA electronic annotation

Genes annotated directly (1):
- CTRG_04898 (guanine deaminase): enables, IEA
